Frs2-mediated activation
Homo sapiens, miEAA, miRPathDB Reactome mature

microRNAs (23):
hsa-miR-585-3p, hsa-miR-622, hsa-miR-214-3p, hsa-miR-31-3p, hsa-miR-1255a, hsa-miR-429, hsa-miR-550a-3p, hsa-miR-6744-5p, hsa-miR-541-5p, hsa-miR-19a-3p, hsa-miR-1268a, hsa-miR-203a-5p, hsa-miR-218-1-3p, hsa-miR-371b-3p, hsa-miR-10a-3p, hsa-miR-1255b-5p, hsa-miR-1268b, hsa-miR-5000-5p, hsa-miR-200b-3p, hsa-miR-143-3p, hsa-miR-483-3p, hsa-miR-200c-3p, hsa-miR-9-3p
